Relations of Homo sapiens SAAL1 in curated interaction databases, through Pathway Commons

SAAL1 interacts with ABCB1 (BioGRID) [PMID 33961781]; ABCB10 (BioGRID) [PMID 33961781]; ABCD1 (BioGRID) [PMID 33961781]; ABHD12 (BioGRID) [PMID 33961781]; ABHD16A (BioGRID) [PMID 33961781]; ADORA3 (BioGRID) [PMID 26186194]; ALDH3A2 (BioGRID) [PMID 26186194, 33961781]; AMOTL2 (BioGRID) [PMID 32296183]; B3GALT6 (BioGRID) [PMID 33961781]; B3GAT3 (BioGRID) [PMID 33961781]; B4GALNT3 (BioGRID) [PMID 33961781]; BCAM (BioGRID) [PMID 33961781]; BCAP29 (BioGRID) [PMID 33961781]; BCAP31 (BioGRID) [PMID 33961781]; BTNL9 (BioGRID) [PMID 33961781]; C11orf87 (BioGRID) [PMID 33961781]; C19orf38 (BioGRID) [PMID 33961781]; C1orf87 (BioGRID) [PMID 32296183]; C3orf18 (BioGRID) [PMID 33961781]; C3orf33 (BioGRID) [PMID 33961781]; C5AR1 (BioGRID) [PMID 33961781]; CA14 (IntAct/BioGRID) [PMID 26186194, 28514442, 33961781]; CA9 (BioGRID) [PMID 23181366]; CANT1 (BioGRID) [PMID 33961781]; CCDC51 (BioGRID) [PMID 33961781].
SAAL1 interacts with CD27 (BioGRID) [PMID 26186194, 33961781]; CD274 (BioGRID) [PMID 26186194, 33961781]; CD33 (BioGRID) [PMID 26186194]; CD4 (IntAct/BioGRID) [PMID 28514442, 33961781]; CD40 (BioGRID) [PMID 33961781]; CD68 (IntAct/BioGRID) [PMID 26186194, 28514442, 33961781]; CD70 (BioGRID) [PMID 33961781]; CFTR (IntAct/BioGRID) [PMID 26618866]; CHSY1 (BioGRID) [PMID 33961781]; CKAP4 (BioGRID) [PMID 33961781]; COMTD1 (BioGRID) [PMID 26186194, 33961781]; CTDNEP1 (BioGRID) [PMID 33961781]; DAAM1 (BioGRID) [PMID 33961781]; DDRGK1 (BioGRID) [PMID 32807901]; DMAP1 (BioGRID) [PMID 32296183]; DNAJC1 (BioGRID) [PMID 33961781]; EFNB1 (BioGRID) [PMID 33961781]; EFNB2 (BioGRID) [PMID 26186194]; EGFR (BioGRID) [PMID 23956138, 25754235, 33961781]; EGLN3 (BioGRID) [PMID 26972000]; ENPP1 (BioGRID) [PMID 33961781]; ENPP3 (BioGRID) [PMID 33961781]; ENTPD2 (BioGRID) [PMID 33961781]; EPHA1 (IntAct/BioGRID) [PMID 28514442, 33961781]; EXOG (BioGRID) [PMID 33961781].
SAAL1 interacts with EXTL2 (BioGRID) [PMID 33961781]; FAM162A (BioGRID) [PMID 33961781]; FAM174A (BioGRID) [PMID 33961781]; FAM20B (BioGRID) [PMID 33961781]; FAM234A (BioGRID) [PMID 33961781]; FAR2 (BioGRID) [PMID 33961781]; FKRP (BioGRID) [PMID 33961781]; FXYD6 (BioGRID) [PMID 33961781]; FZD10 (IntAct/BioGRID) [PMID 28514442, 33961781]; GALNT12 (BioGRID) [PMID 33961781]; GALNT16 (BioGRID) [PMID 33961781]; GLB1L2 (BioGRID) [PMID 33961781]; GLCE (BioGRID) [PMID 33961781]; GNPAT (BioGRID) [PMID 33961781]; GOLIM4 (BioGRID) [PMID 33961781]; GOLM1 (BioGRID) [PMID 33961781]; GOLM2 (BioGRID) [PMID 33961781]; GOSR1 (BioGRID) [PMID 33961781]; GP1BB (BioGRID) [PMID 33961781]; GPR17 (BioGRID) [PMID 33961781]; GPR45 (BioGRID) [PMID 33961781]; GYPA (BioGRID) [PMID 33961781]; HADHA (BioGRID) [PMID 33961781]; HADHB (BioGRID) [PMID 33961781]; HS2ST1 (BioGRID) [PMID 33961781].
SAAL1 interacts with HSCB (IntAct/BioGRID) [PMID 28380382]; HSPA8 (BioGRID) [PMID 32687490]; ILVBL (BioGRID) [PMID 33961781]; LEMD2 (BioGRID) [PMID 33961781]; LETMD1 (BioGRID) [PMID 33961781]; LMBR1L (BioGRID) [PMID 31073040]; LMNA (BioGRID) [PMID 32344865]; LNPK (BioGRID) [PMID 33961781]; LPAR2 (BioGRID) [PMID 33961781]; LRRK2 (IntAct) [PMID 31046837]; MANEAL (BioGRID) [PMID 33961781]; MARK3 (IntAct/BioGRID/HPRD) [PMID 16169070]; MLNR (BioGRID) [PMID 33961781]; MOG (BioGRID) [PMID 33961781]; MPZL1 (BioGRID) [PMID 33961781]; MRS2 (BioGRID) [PMID 33961781]; MTARC2 (BioGRID) [PMID 33961781]; MUL1 (BioGRID) [PMID 33961781]; MYO5A (BioGRID) [PMID 33961781]; MYO5B (BioGRID) [PMID 33961781]; MYO5C (BioGRID) [PMID 33961781]; NAT14 (BioGRID) [PMID 33961781]; NDC1 (BioGRID) [PMID 33961781]; NEDD4 (BioGRID) [PMID 19953087]; NUS1 (BioGRID) [PMID 33961781].
SAAL1 interacts with OCIAD1 (BioGRID) [PMID 33961781]; OGT (BioGRID) [PMID 32994395]; OMA1 (BioGRID) [PMID 33961781]; OPALIN (BioGRID) [PMID 33961781]; P2RX4 (BioGRID) [PMID 26186194]; P2RY12 (BioGRID) [PMID 26186194]; P2RY2 (BioGRID) [PMID 33961781]; P2RY6 (IntAct/BioGRID) [PMID 30833792]; P2RY8 (BioGRID) [PMID 33961781]; PACC1 (IntAct/BioGRID) [PMID 28514442, 33961781]; PEX10 (BioGRID) [PMID 33961781]; PEX11B (BioGRID) [PMID 33961781]; PHLDA3 (IntAct) [PMID 17353931]; PIGM (BioGRID) [PMID 33961781]; PIK3IP1 (BioGRID) [PMID 33961781]; PIP4P2 (BioGRID) [PMID 33961781]; PNKD (IntAct/BioGRID) [PMID 26186194, 28514442]; PPIL1 (BioGRID) [PMID 33961781]; PRRX1 (BioGRID) [PMID 32296183]; PTGER3 (IntAct/BioGRID) [PMID 26186194, 28514442, 33961781]; PTPRA (BioGRID) [PMID 27432908]; PTPRE (IntAct/BioGRID) [PMID 27432908, 27880917]; PTPRN (BioGRID) [PMID 27432908]; PTRH2 (BioGRID) [PMID 33961781]; QSOX1 (BioGRID) [PMID 33961781].
SAAL1 interacts with QSOX2 (BioGRID) [PMID 33961781]; RAP1A (BioGRID) [PMID 33961781]; RDH14 (BioGRID) [PMID 33961781]; RECQL4 (BioGRID) [PMID 29229926]; RMDN2 (BioGRID) [PMID 33961781]; RPH3AL (BioGRID) [PMID 32296183]; RPS6KC1 (BioGRID) [PMID 32296183]; S1PR1 (BioGRID) [PMID 33961781]; S1PR4 (BioGRID) [PMID 33961781]; SCARA3 (IntAct/BioGRID) [PMID 26186194, 28514442, 33961781]; SCARF2 (BioGRID) [PMID 33961781]; SCCPDH (IntAct/BioGRID) [PMID 26186194, 28514442, 33961781]; SCN2B (BioGRID) [PMID 26186194, 33961781]; SELENON (BioGRID) [PMID 33961781]; SELENOS (BioGRID) [PMID 33961781]; SGPL1 (BioGRID) [PMID 33961781]; SHROOM3 (BioGRID) [PMID 22939629]; SIGLECL1 (IntAct/BioGRID) [PMID 28514442, 33961781]; SLC27A2 (BioGRID) [PMID 33961781]; SNAPC1 (BioGRID) [PMID 32296183]; SNW1 (BIND/BioGRID) [PMID 15604093, 32296183, 33961781]; SPG7 (BioGRID) [PMID 33961781]; SPN (BioGRID) [PMID 26186194, 33961781]; SRPRA (BioGRID) [PMID 33961781]; SSX7 (BioGRID) [PMID 32296183].
SAAL1 interacts with ST6GAL1 (IntAct/BioGRID) [PMID 28514442, 33961781]; ST6GALNAC3 (BioGRID) [PMID 26186194]; STOM (IntAct/BioGRID) [PMID 27173435]; STX16 (BioGRID) [PMID 33961781]; STX5 (BioGRID) [PMID 33961781]; STX8 (BioGRID) [PMID 33961781]; SYNGAP1 (BioGRID) [PMID 22939629]; TACSTD2 (BioGRID) [PMID 33961781]; TCP10L (BioGRID) [PMID 32296183]; TMEM126A (BioGRID) [PMID 33961781]; TMEM143 (BioGRID) [PMID 33961781]; TMEM192 (BioGRID) [PMID 33961781]; TMEM43 (BioGRID) [PMID 33961781]; TMIGD3 (BioGRID) [PMID 26186194]; TNFSF13B (IntAct/BioGRID) [PMID 26186194, 28514442, 30833792, 33961781]; TPST2 (BioGRID) [PMID 33961781]; TRIM25 (BioGRID) [PMID 29117863]; TRIM67 (BioGRID) [PMID 36215168]; TSGA10IP (BioGRID) [PMID 32296183]; TVP23C (BioGRID) [PMID 33961781]; UFSP2 (BioGRID) [PMID 33961781]; UNC93B1 (IntAct/BioGRID) [PMID 30833792, 33961781]; USH1C (BioGRID) [PMID 22939629]; USP19 (IntAct/BioGRID) [PMID 19615732]; UXS1 (IntAct/BioGRID) [PMID 28514442, 33961781].
SAAL1 interacts with VAMP7 (BioGRID) [PMID 33961781]; VASN (IntAct/BioGRID) [PMID 28514442, 33961781]; VIPR2 (IntAct/BioGRID) [PMID 28514442, 33961781]; VSIG1 (BioGRID) [PMID 33961781]; VSIG2 (IntAct/BioGRID) [PMID 26186194, 28514442, 33961781]; VTI1B (BioGRID) [PMID 33961781]; XXYLT1 (BioGRID) [PMID 33961781]; ZFPL1 (BioGRID) [PMID 33961781]; ZNF443 (BioGRID) [PMID 32296183]; ZNF57 (BioGRID) [PMID 32296183]; ZNF620 (BioGRID) [PMID 32296183].